# methionine-tRNA ligase activity

Organism: Escherichia coli K-12
Source: Gene Ontology annotations
Aspect: molecular function
Evidence codes: EXP inferred from experiment; IBA biological aspect of ancestor; IDA direct assay; IEA electronic annotation

Catalysis of the reaction: ATP + L-methionine + tRNA(Met) = AMP + diphosphate + L-methionyl-tRNA(Met).

Genes annotated directly (1):
- metG (methionine--tRNA ligase): enables, EXP PMID:216545; EXP PMID:367445; IDA PMID:4297674; EXP PMID:4581817; 3 more

Identifier: GO:0004825
Synonyms: methionyl-tRNA synthetase activity
Parent terms: is a aminoacyl-tRNA ligase activity
